vacuolated
Schizosaccharomyces pombe, PomBase single-locus phenotype annotations

A physical cellular phenotype observed in the vegetative growth phase of the life cycle in which vacuoles are more visible (usually by microscopy) than normal. A vacuolated phenotype may be due to the presence of more vacuoles in a cell than normal, or to vacuoles located nearer the cell surface (and hence more visible) than normal.

Identifier: FYPO:0001581
Synonyms: vacuolated during vegetative growth
Parent terms: is a abnormal subcellular component during vegetative growth

Genes whose perturbation gives this phenotype (2):
- top3 (DNA topoisomerase III): top3delta (deletion, microscopy) PMID:10497270
- cdr1 (serine/threonine protein kinase (NIM1 family) Cdr1/Nim1): cdr1(460-500) (partial_amino_acid_deletion, Not assayed or wild type, microscopy) PMID:28924043; cdr1(1-460) (partial_amino_acid_deletion, Overexpression, microscopy) PMID:28924043; cdr1(460-593) (partial_amino_acid_deletion, Not assayed or wild type, microscopy) PMID:28924043
